Teratozoospermia
Rattus norvegicus, Rat Genome Database disease ontology annotations

Presence of spermatozoa with abnormal morphology over 85 % in sperm.

Identifier: DOID:9002321
Synonyms: abnormal spermatozoa; abnormal spermatozoas; teratospermia; teratospermias; teratozoospermias
Parent terms: is a male infertility
Child terms with annotated genes: oligoasthenoteratozoospermia (14); male infertility due to globozoospermia (6)
Evidence codes: ISO sequence orthology

Genes annotated directly (5):
- Nos3 (nitric oxide synthase 3): ISO from CTD PMID:29983398
- Atg5 (autophagy related 5): ISO from CTD PMID:37506864
- Ythdc2 (YTH N6-methyladenosine RNA binding protein C2): ISO from CTD PMID:34822792
- Nectin3 (nectin cell adhesion molecule 3): ISO from CTD PMID:28689229
- Nectin2 (nectin cell adhesion molecule 2): ISO from CTD PMID:28689229

Further genes annotated to more specific terms (20):
Agfg1, Bcorl1, Ccdc157, Ccdc62, Cfap58, Cfap61, Cfap70, Dpy19l2, Hsp90b1, Klhl33, Mdc1, Mlh3, Mlx, Poc1b, Ppp4c, Spaca1, Spata16, Spata20, Tcfl5, Zpbp
